Kinase: CHEK2 (checkpoint kinase 2)
Organism: Homo sapiens
Source: KEA3, PhosphoSitePlus 2021 library
Content: substrates from PhosphoSitePlus

Substrates (29):
AATF, AURKB, BAIAP2L1, BDNF, BECN1, BLM, BRCA1, CDC25A, CDC25C, CDK11B, CHEK2, E2F1, E2F3, ELAVL1, FOXM1, H1-2, LATS2, MAPT, MDM4, PML, PSME3, RB1, REV3L, SIAH2, TP53,
TRIM28, TTK, VHL, XRCC1
